Gene list: HP_HEMIPARESIS
Species: Homo sapiens
Database: MSigDB 2026.2.Hs, Human Phenotype Ontology
Description: Hemiparesis. Loss of strength in the arm, leg, and sometimes face on one side of the body. Hemiplegia refers to a complete loss of strength, whereas hemiparesis refers to an incomplete loss of strength. [HPO_CONTRIBUTOR:UKB_tklockgether, https://orcid.org/0000-0002-0736-9199]
Exact source: HP:0001269

Members (120):
- GBE1 (1,4-alpha-glucan branching enzyme 1)
- AKT1 (AKT serine/threonine kinase 1)
- ERAP1 (endoplasmic reticulum aminopeptidase 1)
- MT-CYB (mitochondrially encoded cytochrome b)
- SMARCAL1 (SNF2 related chromatin remodeling annealing helicase 1)
- CFH (complement factor H)
- TBC1D24 (TBC1 domain family member 24)
- TSC2 (TSC complex subunit 2)
- NIT1 (nitrilase 1)
- TBK1 (TANK binding kinase 1)
- OPA1 (OPA1 mitochondrial dynamin like GTPase)
- CCR1 (C-C motif chemokine receptor 1)
- IL23R (interleukin 23 receptor)
- TUBB2B (tubulin beta 2B class IIb)
- DCC (DCC netrin 1 receptor)
- GUCY1A1 (guanylate cyclase 1 soluble subunit alpha 1)
- TPP2 (tripeptidyl peptidase 2)
- PRNP (prion protein (Kanno blood group))
- FAS (Fas cell surface death receptor)
- HRAS (HRas proto-oncogene, GTPase)
- TSC1 (TSC complex subunit 1)
- CRELD1 (CRELD disulfide isomerase 1)
- MT-CO3 (mitochondrially encoded cytochrome c oxidase III)
- MT-ND1 (mitochondrially encoded NADH dehydrogenase 1)
- FGFR1 (fibroblast growth factor receptor 1)
- PLA2G6 (phospholipase A2 group VI)
- DLL4 (delta like canonical Notch ligand 4)
- PDGFB (platelet derived growth factor subunit B)
- TBX1 (T-box transcription factor 1)
- MT-TK (mitochondrially encoded tRNA lysine)
- MT-CO1 (mitochondrially encoded cytochrome c oxidase I)
- AFG2B (AAA ATPase AFG2B)
- THSD1 (thrombospondin type 1 domain containing 1)
- SPOP (speckle type BTB/POZ protein)
- PRRT2 (proline rich transmembrane protein 2)
- DOCK6 (dedicator of cytokinesis 6)
- MT-TV (mitochondrially encoded tRNA valine)
- C4A (complement C4A (Chido/Rodgers blood group))
- MT-TW (mitochondrially encoded tRNA tryptophan)
- AMACR (alpha-methylacyl-CoA racemase)
- AKT3 (AKT serine/threonine kinase 3)
- ABCD1 (ATP binding cassette subfamily D member 1)
- NF2 (NF2, moesin-ezrin-radixin like (MERLIN) tumor suppressor)
- MT-TS1 (mitochondrially encoded tRNA serine 1 (UCN))
- MTOR (mechanistic target of rapamycin kinase)
- MT-TF (mitochondrially encoded tRNA phenylalanine)
- DNM1L (dynamin 1L)
- ADA2 (adenosine deaminase 2)
- SMARCB1 (SWI/SNF related BAF chromatin remodeling complex subunit B1)
- IFNGR1 (interferon gamma receptor 1)
- NOTCH3 (notch receptor 3)
- COL3A1 (collagen type III alpha 1 chain)
- MT-ND4 (mitochondrially encoded NADH dehydrogenase 4)
- PIK3CA (phosphatidylinositol-4,5-bisphosphate 3-kinase catalytic subunit alpha)
- IL10 (interleukin 10)
- COL4A1 (collagen type IV alpha 1 chain)
- MT-ND6 (mitochondrially encoded NADH dehydrogenase 6)
- TREX1 (three prime repair exonuclease 1)
- NOTCH1 (notch receptor 1)
- CFHR3 (complement factor H related 3)
- AGR2 (anterior gradient 2, protein disulphide isomerase family member)
- ANGPTL6 (angiopoietin like 6)
- KRAS (KRas proto-oncogene, GTPase)
- ANO1 (anoctamin 1)
- SMARCE1 (SWI/SNF related BAF chromatin remodeling complex subunit E1)
- MT-TQ (mitochondrially encoded tRNA glutamine)
- TERT (telomerase reverse transcriptase)
- SMO (smoothened, frizzled class receptor)
- CYP26C1 (cytochrome P450 family 26 subfamily C member 1)
- UBAC2 (UBA domain containing 2)
- ARHGAP31 (Rho GTPase activating protein 31)
- TLR3 (toll like receptor 3)
- MT-TH (mitochondrially encoded tRNA histidine)
- SCN1A (sodium voltage-gated channel alpha subunit 1)
- GNAQ (G protein subunit alpha q)
- MEFV (MEFV innate immunity regulator, pyrin)
- RHOBTB2 (Rho related BTB domain containing 2)
- STAT4 (signal transducer and activator of transcription 4)
- CACNA1A (calcium voltage-gated channel subunit alpha1 A)
- IL12A (interleukin 12A)
- PRORP (protein only RNase P catalytic subunit)
- TGFBR3 (transforming growth factor beta receptor 3)
- MT-TC (mitochondrially encoded tRNA cysteine)
- ATP1A2 (ATPase Na+/K+ transporting subunit alpha 2)
- CNKSR2 (connector enhancer of kinase suppressor of Ras 2)
- MT-ND5 (mitochondrially encoded NADH dehydrogenase 5)
- KLRC4 (killer cell lectin like receptor C4)
- ENG (endoglin)
- SLC2A1 (solute carrier family 2 member 1)
- MT-TL1 (mitochondrially encoded tRNA leucine 1 (UUA/G))
- WDR62 (WD repeat domain 62)
- PPIB (peptidylprolyl isomerase B)
- MT-CO2 (mitochondrially encoded cytochrome c oxidase II)
- MT-TL2 (mitochondrially encoded tRNA leucine 2 (CUN))
- NOS3 (nitric oxide synthase 3)
- UNC13A (unc-13 homolog A)
- RBPJ (recombination signal binding protein for immunoglobulin kappa J region)
- CFHR1 (complement factor H related 1)
- MARK2 (microtubule affinity regulating kinase 2)
- TRAF7 (TNF receptor associated factor 7)
- IL12A-AS1 (IL12A antisense RNA 1)
- SUFU (SUFU negative regulator of hedgehog signaling)
- HIVEP2 (HIVEP zinc finger 2)
- BAP1 (BRCA1 associated deubiquitinase 1)
- HMGCL (3-hydroxy-3-methylglutaryl-CoA lyase)
- SP110 (SP110 nuclear body protein)
- SLC1A3 (solute carrier family 1 member 3)
- TTR (transthyretin)
- TCP1 (t-complex 1)
- ATP1A3 (ATPase Na+/K+ transporting subunit alpha 3)
- MT-TS2 (mitochondrially encoded tRNA serine 2 (AGU/C))
- MAN2B2 (mannosidase alpha class 2B member 2)
- RFC4 (replication factor C subunit 4)
- HLA-B (major histocompatibility complex, class I, B)
- HTRA1 (HtrA serine peptidase 1)
- HLA-DQB1 (major histocompatibility complex, class II, DQ beta 1)
- MTHFR (methylenetetrahydrofolate reductase)
- TLR4 (toll like receptor 4)
- EOGT (EGF domain specific O-linked N-acetylglucosamine transferase)
- OAS2 (2'-5'-oligoadenylate synthetase 2)
